Organism: Mus musculus
Source: Alliance of Genome Resources disease annotations
Evidence codes: IEA electronic annotation

Associated genes (1):
- Spi1 (Spi-1 proto-oncogene): implicated via orthology, IEA based on SPI1 (Hsa)

Disease: agammaglobulinemia 10
An agammaglobulinemia that is characterized by early-childhood onset of recurrent viral and bacterial infections affecting various organ systems, particularly the sinopulmonary system, and that has material basis in heterozygous mutation in the SPI1 gene on chromosome 11p11.
Identifier: DOID:0081142
Synonyms: agammaglobulinemia 10, autosomal dominant; agammaglobulinemia, autosomal dominant, due to SPI1 defect; AGM10
Parent terms: is a autosomal dominant disease; is a agammaglobulinemia
